Coffin-Siris syndrome 9
Homo sapiens, Alliance of Genome Resources disease annotations

An Coffin-Siris syndrome characterized by mild intellectual disability, dysmorphic facial features, hypertrichosis, microcephaly, growth deficiency, and hypoplastic fifth toenails that has material basis in an autosomal dominant mutation of the SOX11 gene on chromosome 2p25.2.

Identifier: DOID:0070057
Synonyms: autosomal dominant mental retardation 27; autosomal dominant non-syndromic intellectual disability 27; CSS9; IDDMOH; intellectual developmental disorder with microcephaly and with or without ocular malformations or hypogonadotropic hypogonadism; INTELLECTUAL DISABILITY, AUTOSOMAL DOMINANT 27
Parent terms: is a autosomal dominant intellectual developmental disorder; is a Coffin-Siris syndrome
Evidence codes: IAGP association of genotype and phenotype

Associated genes (1):
- SOX11 (SRY-box transcription factor 11): implicated, IAGP
